GO term: NADP+ binding
Species: Saccharomyces cerevisiae S288C
Database: Gene Ontology annotations
Description: Binding to the oxidized form, NADP+, of nicotinamide-adenine dinucleotide phosphate, a coenzyme involved in many redox and biosynthetic reactions.
Identifier: GO:0070401
Synonyms: NADP (oxidized) binding; oxidized NADP binding; oxidized nicotinamide adenine dinucleotide phosphate binding
Parent terms: is a anion binding; is a NADP binding
Aspect: molecular function
Evidence codes: IEA electronic annotation

Genes annotated directly (1):
- ARG56 (bifunctional acetylglutamate kinase/N-acetyl-gamma-glutamyl-phosphate reductase): enables, IEA
